receptor tyrosine kinase binding
Danio rerio, Gene Ontology annotations

Binding to a receptor that possesses protein tyrosine kinase activity.

Identifier: GO:0030971
Parent terms: is a signaling receptor binding; is a protein tyrosine kinase binding
Child terms with annotated genes: transmembrane receptor protein tyrosine kinase adaptor activity (11)
Aspect: molecular function
Evidence codes: IBA biological aspect of ancestor; IEA electronic annotation

Genes annotated directly (2):
- alkal1 (ALK and LTK ligand 1): enables, IEA; IBA
- alkal2b (ALK and LTK ligand 2b): enables, IEA; IBA

Genes annotated directly: enables, IEA (6):
gdnfb, gdnfa, alkal2a, artnb, nrtn, artna

Genes annotated directly: enables, IBA (6):
cblc, cpne3, nck1a, nck1b, shc1, shc2

Further genes annotated to more specific terms (11):
frs2a, irs1, irs4a, sh2b3, si:ch73-335l21.1, irs4b, irs2b, sh2b2, tradd, frs2b, frs3
